Term: ICD10:C9
Species: Homo sapiens
Database: DISEASES (Jensen lab), knowledge channel; confidence from 1 to 5

Genes annotated directly: confidence 5, MedlinePlus (33):
CCND1, FGFR3, AAMP, ABCB7, ZBTB16, RUNX1, PML, STAT5B, AANAT, NPM1, RARA, KRAS, CBFB, KIT, ABCA3, IRF4, LIG4, NRAS, MYH11, FCRL4, MAP3K1, ABL1, MAF, MAP2K1, BCR,
AARS1, NUMA1, FLT3, RUNX1T1, BRAF, TET2, PWWP3A, JAK2
